Organism: Homo sapiens
Source: ChEA3 tissue library, endocrine glands
Content: genes co-expressed with the factor in samples of this tissue

Co-expressed genes (300):
RPL21P10, SPANXN1, DAZL, RPL21P119, RP11-458F8.3, XAGE5, KLF17, RP11-50D9.1, ZSCAN5B, APOOP5, EZHIP, LARS2, TEX14, GAPDHP32, ST13P2, AK4P6, STRA8, RP11-726G23.12, SLC25A14P1, TLK2P1, CTD-2132H18.5, SEPTIN10P1, RP11-292B8.2, RP1-321E8.5, AC005255.5,
NUCKS1P1, OTX2, RPL17P44, RGR, TRIM60P13, KRT18P46, OR2R1P, RP11-67P15.1, KRT16P3, CCL3L1, KRT18P25, ATF4P3, TPTE2P3, KRT18P16, GCKR, KRT18P65, AC016712.2, MEIOB, WHR1B, MTND5P13, FABP5P11, KRT18P55, ST13P18, ZC2HC1B, OR13I1P,
RP1-273G13.1, RP11-1396O13.2, NDE1P2, KRT18P38, ANP32BP1, RBM46, RP11-123C21.2, NDST4, HMGB1P21, RP11-346D6.4, AC092718.1, ZNF723, SPATA3, PSMC1P11, CLDN18, CYCSP45, THAP8, ATP6V0A4, ACY3, CCL3, IRX5, RPL31P61, THAP11, CLPS, GRB14,
KLHL32, RP11-566K19.12, ZSCAN4, PKD2L2, CTH, SEC11B, RP11-254G11.1, REC8, LGALS14, ADGRD2, FRG1GP, CEP63, AC138645.2, GRIN3B, CCDC121, RPL34P1, UPF3B, OR6K1P, RP11-350G24.2, SPDL1, BIK, RPL7AP64, MXRA5Y, SPINK2, NECAB1,
RP11-188I24.1, OOEP, AC073900.4, PSMA8, MANEAL, CDHR2, MAGEH1, ENO1P1, TCEAL5, PAGR1, BLOC1S1, CTNNA2, OSBPL5, VN1R1, RP5-1056L3.3, FFAR1, YPEL1, RPS24P8, SMARCAL1, DNAJB5P1, SHLD2P1, FAM193A, NUDT18, ITPRIPL1, NOP16,
ZNF735, CLEC14A, UTF1, KHDC3L, IL1RAPL1, PDCD4, MTND4P13, ABHD10, CPEB3, CEP19, MTND4P6, RP11-365F18.3, TAF12, AL365202.1, S100PBP, RP11-151F5.2, DENND10P1, DNAH12, AC026271.5, SLC19A4P, FUT6, ZP1, NFATC2IP, COX6B2, ANKRD30BP2,
BUB1B, RP11-77H9.1, COX7A2L, C8orf34, SLC18B1, BUB3P1, RP11-543P15.1, CTD-2651B20.5, CARD10, FDX1P1, RPL23AP15, B3GAT2, MUC21, DAW1, RNF113B, PLEKHD1, IGSF5, SLC52A1, ANKRD18CP, WASH7P, ADAMTS7P4, AC006116.27, DRC12, SEMA4F, FOXF1,
SHLD2P3, SNAP91, CCL3L3, FCRL1, LIN28A, LMOD3, GPR21, STK33P1, ATP8B3, EXOC1, RNF168, CEP164, ZNF439, NKAIN3, GPR35, SPINK9, RP3-403A15.1, C1QTNF2, SPATA1, USP49, EHMT2, GS1-393G12.13, HNF4A, TEX11, MYO16,
GRIP1, ERVFRD-1, CNTN5, RP11-617J18.1, H2BC1, ZMYND10, TEFM, SV2C, AC091493.1, AC079834.1, UTP14A, TLCD3B, APOOL, GPAT2, LENG9, TMEM17, CFAP251, FAM120C, AC005086.2, RP5-1198O20.5, RP11-44M6.3, C19orf38, ANKRD19P, SNRPG, KCNH6,
PPARA, CPM, RPL12P13, BTBD7P1, KCNJ2, RP11-312J18.5, FAM222B, HMGB1P5, PLEKHA8P1, SPATA4, SLC25A33, MYL10, STMP1, PDLIM2, RHEBL1, KNL1, ESRRB, RP11-692N5.2, STK31, ST8SIA1, CLVS1, WDR93, P2RX3, SEPTIN12, SLC7A3,
MOGAT3, ART4, RP11-9J18.1, DPPA4, TMPRSS12, CFAP157, BTN2A3P, RP1L1, RAD9A, TADA2A, TPH1, MRPS22, AC007325.1, ACADM, TUBB8, AC113404.1, AC073055.2, RP11-694O4.1, HOXC6, SCGB2A2, KMO, MARCHF8, SLC2A4, RP11-1016B18.1, RAD51,
MYO3B, LLNLF-187D8.1, METTL15, SPRR2F, LRRC4C, DEPDC4, PLEKHS1, RPL14P1, TRIM71, RP11-333E13.4, MORN3, LRG1, NCALD, GPR83, RP11-261C10.7, CDX1, UBTFL11, WHR1, AGPAT5, TEKT3, TMEM237, NEMF, ONECUT3, CTC-487M23.8, DDX43

Transcription factor: SIM2 (SIM bHLH transcription factor 2)
